Organism: Danio rerio
Source: FishEnrichr library GO Biological Process 2018
Set type: genes annotated to a Gene Ontology biological process

Genes (15):
slc38a5a, slc43a1a, slc7a10a, slc7a8b, slc6a9, slc6a15, slc6a19a.1, slc38a3b, slc6a17, slc38a3a, slc7a10b, slc38a5b, slc43a2b, slc43a2a, slc43a1b

Gene set: neutral amino acid transport (GO:0015804)
